Organism: Caenorhabditis elegans
Source: Gene Ontology annotations
Aspect: cellular component
Evidence codes: IBA biological aspect of ancestor

Genes annotated directly (1):
- unc-11 (Phosphatidylinositol-binding clathrin assembly protein unc-11): is active in, IBA

GO term: extrinsic component of presynaptic endocytic zone membrane
The component of the presynaptic endocytic zone membrane consisting of gene products and protein complexes that are loosely bound to one of its surfaces, but not integrated into the hydrophobic region.
Identifier: GO:0098894
Parent terms: is a extrinsic component of presynaptic membrane; part of presynaptic endocytic zone membrane
